# MP_ABNORMAL_TELENCEPHALON_MORPHOLOGY

Organism: Mus musculus
Source: MSigDB 2026.2.Mm, Mammalian Phenotype Ontology

any structural anomaly of the enlarged anteriolateral part of the brain; consists of the paired cerebral hemispheres and olfactory bulbs, the basal ganglia and the connecting structures, and is considered to be the seat of conscious mental processes; it develops from the anterior-most embryological division of the brain that develops from the prosencephalon

Members (831):
Mkks, Wasf1, Marcksl1, Nedd9, Tshz1, Clcn2, Cr1l, Prkab1, Fabp7, Vangl2, Vcp, Nr2e1, Kif4, Tmem161b, Efnb1, Ncald, Prokr2, Gpt2, Fgf2, Cep63, Htt, Adgrb1, Fzd3, Pou3f3, Plxna2,
Hand1, Med1, Tlr3, Kif20b, Nipbl, Rala, Tubb2b, Pafah1b1, Spock3, Polb, Mcph1, Rem2, Olfm1, Frs2, Phgdh, Pou1f1, Cspg4, Sema6a, Hsf2, App, Usp18, Zfp423, Psen1, Mycbp2, Fes,
Cers6, Trpc2, Sorcs2, Dync1h1, Numb, Nek1, Dgkb, Usp22, Il33, Bbs4, Pik3r4, Jhy, Pkd1, Susd4, Ssbp3, Celsr2, Pcdh10, Arl2bp, Pantr2, Suz12, Ski, Sema3f, Kcnq3, Dnaaf2, Pcdh9,
Hfe, Dscam, Shank3, Atrn, Pycr2, Hdc, Thap11, Bcan, Stambp, Tuba1a, Dync2i1, Sec23a, Celsr3, Eef1d, Egfr, Dag1, Atp2b2, Grn, Vmn1r49, Fuz, Lhx5, Ccno, Filip1, Aff3, Mir592,
Manf, Cln3, Pou3f1, Napa, Ywhae, Ireb2, Ndel1, Npas3, Doc2a, Ctnna2, Fbxo45, Folh1, Fmr1, Hhex, Id2, Mast1, Aph1a, Zfp521, Pax6, Wdfy3, Itga6, Slc2a8, Kif6, Braf, Ophn1,
Kif1b, Abi2, Pgap1, Lef1, Fgfr2, Hoatz, Clstn3, Dpysl4, Mbd1, Eid1, Tor1a, Echs1, Bbs7, Cacng2, Wdr62, Dlx2, Dlx5, Pura, Dab1, Slc12a6, Efcab3, Lztfl1, Kif2a, Tbc1d7, Marveld1,
Esr2, St8sia2, Trim71, Agtpbp1, Myt1l, Atp6v0a1, Nos2, Tnf, Cpe, Dock3, Tspan7, Tcf20, Tsku, Ppp3ca, Atxn1l, C3, Pirb, Slc33a1, Csf1r, Adh7, Pdcd6ip, Casp6, Ebf3, Ascl1, Atr,
Clp1, Cnr1, Cul3, Car1, Trp53bp2, Gmnc, Capza2, Ephb1, Tmem67, Gng8, Camsap1, Ap4e1, Canx, Zfp503, Ttl, Slx1b, Kalrn, Gm30731, Tgif1, Dnah5, Top2b, Lbr, Lmnb1, Cntnap2, B4galt2,
Ppard, Rps7, Zc3h14, Kat2a, B9d2, Intu, Rfx4, Mir124a-1, Ndst1, Mir124a-1hg, Epg5, Nr4a3, Cycs, Cdkn1b, Shh, Kirrel3, Id4, Pcp4, Emg1, Aldh2, Atp6v1b2, Pfn2, Mapt, Kif14, Zmynd10,
Zbtb18, Erbb3, Fzd9, Ambra1, E2f5, Cd40lg, Ephb2, Emx1, Ap3b1, Ppt1, Naa10, Fyn, Dgcr8, Bloc1s2, Plcb1, Crtac1, Lmx1b, Lhx2, Ckb, Cpeb3, Tal2, Dlg5, Opa1, Pcnt, Ccser2,
Ptpn6, Park7, Asns, Zdhhc5, Mir199a-2, Ccdc65, Omp, Hsd11b1, Eml1, Mvp, Ndufs4, Lhx6, Smpd1, Pex11b, Katnb1, Ldlr, Dlg4, Gli3, Rgs2, Il6st, Sema6b, Mycn, Mdm4, Cers2, Cckar,
Prrt2, Jakmip1, Crmp1, Spta1, Pten, Trio, Slc17a5, Kit, Dbn1, Arhgap33, Ift172, Gria2, Csk, Ptma, Mapk8ip3, Agpat1, Robo1, Col4a1, Sptan1, Ythdf1, Zfp597, Dmrta2, Gclm, Tph2, Cpap,
Usp14, Spp1, Slc1a2, Tmem108, Lrrtm4, Casp9, 1600014C10Rik, Cxcr4, Ebf2, Clock, Kifbp, Mecp2, Hydin, Lemd2, Aspa, Pqbp1, Rere, Ncam1, Rnf19a, Mboat7, Nrp2, Zswim6, Mtor, Ntn1, Zeb1,
Apaf1, Dyrk1a, Xpo4, Ttc21b, Gnb1, Csnk2a1, Arfgef2, Cnga2, Pex5, Alg13, Mlst8, Socs7, Foxg1, Nme7, Col18a1, C1qa, Smarcb1, Clip2, Rpgrip1l, Ctnnb1, Agt, Trappc9, Ank2, Islr2, Tmem151b,
Taok1, Rdh10, Smarcc1, Qprt, Lep, Sod2, Ccdc39, Pogz, Dnaaf3, Fkrp, Igf2bp1, Katnip, Ift88, Olig3, Plxnb2, Csmd3, Adamts3, Rab10, Clptm1, Sall1, Gal, Atp1a3, Hcfc1, Kif3b, Draxin,
L1cam, Aqp4, Mt3, Hap1, Elp1, Zranb1, Thoc6, Robo2, Kat6b, Lmnb2, Sox1, Ak7, Uchl5, Lamc1, Dcx, Slc20a2, Smarca1, Ptprs, Nsun5, Cfap43, Morc2a, Maoa, Kcnq2, Aspm, Limk1,
Ppp1r9b, Nfib, Enah, Cep290, Bdnf, Lhx8, Hesx1, Adgra2, Pros1, Fkbp8, Pcmt1, 4933434E20Rik, Nefl, Nrdc, Shank1, Ddx3x, Chn1, Hgsnat, Slitrk5, Zic3, Xrcc6, Foxj1, Wls, Psap, Arfgef1,
Bicd2, Ptpra, Pink1, Pcsk6, Immt, Cnga3, Rogdi, Xrcc2, Zdhhc13, Neurod1, Slc1a4, Fshr, Hnrnpa3, Chmp2b, Gprin3, Hsf1, Stam, Cacna1c, Prdm8, Arx, Sox11, Kirrel2, Ncam2, Plxna4, Tcf4,
Chl1, Kmt2d, Fgf13, Or10a4, Sh3kbp1, Syn1, Llgl1, Hivep2, Naglu, Atp11a, Ntrk2, Prx, Nde1, Clxn, Tnr, Wnt1, Pomgnt1, Snap25, Dnmt3a, Lyst, Casp3, Minpp1, Rxrg, Gdi1, Lrrc56,
Cd247, Dlgap3, Sox10, Psph, Fezf1, Cd81, Adgrg1, Hacd2, Zic2, Ehmt1, Tubb3, Tardbp, Magee2, Nsmf, Dmrt3, Nr2f1, Epha4, Pibf1, Drd1, Pdzd8, Npy1r, Pomk, Wdr11, Carm1, Mbp,
Efna3, Nos3, Rab39b, Tfap2e, Dkk1, Plp1, H13, Rsph9, Hspg2, Magoh, Ston2, Thra, Basp1, Bola2, Rpl38, Kctd13, Clcn3, Odad3, Chmp1a, Rora, Bcl2l11, Ppp4c, Trp73, Hhat, Tubg1,
Itpr3, Chn2, Slc30a3, Klf7, Arb2a, Nrp1, Trib2, Ache, Arhgap5, Ppargc1a, Npc1, Btg1, Atat1, Sardh, Rnd3, Eif4h, Cfap54, Atp1b2, Zdhhc7, Arhgap11a, Efna2, Hprt1, Ccdc88a, Rab18, Lrp8,
Arhgef9, Klk8, Lrp2, Fscn1, Ptch1, Gabbr2, Spef2, Traf6, Reep1, Map2, Gsx2, Pfdn1, Chrm1, Syngap1, Lrrtm1, Gnptab, Ngf, Hsd17b2, Ctsd, Shtn1, Prkn, S1pr1, Apoe, Ap5z1, Man2b1,
Gpr6, Dclk3, Ulk4, Ak8, Iqsec2, Zdhhc9, Cdon, Hsd17b7, Kcnj6, Itsn1, Dhx35, Cbarp, Rb1, Cadm1, Nosip, Sspo, Phf8, Tenm2, Vac14, Dffa, Tbr1, Spag6l, Matcap1, Brinp1, Sema3a,
Mecom, Kcna1, Clcn7, Pax3, Rest, Arhgap35, Slc6a8, Gdpd3, Zg16, Tmem94, Srrm4, Igf1, Lgi1, Ttll1, Ncoa7, Ptpn9, Stxbp3, Gnpat, Gba1, Bbs5, Ppil1, Caln1, Neurog2, Fus, Lynx1,
Rims1, Katna1, Ccdc85c, Lnx1, Spag17, Ebf1, Svbp, Kptn, Otc, Zbtb20, Lmx1a, Qki, Mcidas, Gabrb3, Six3, Lrp6, Man2c1, Bbs1, Hspa5, Manba, Pianp, Grin2b, Cep135, Atp1a2, Nfia,
Cep55, Gt(ROSA)26Sor, Cit, Dpcd, Cetn2, Cav1, Cplx2, Cables1, Jam3, Nmnat2, Reln, Prok2, Lias, Gap43, Bhlhe22, Dcc, Fezf2, Cdk5, Xrcc4, Scrib, Hpca, Cnbp, Sdccag8, Mks1, Npy2r,
Hcn4, Camk2a, Lrfn2, Prickle1, Mical1, Abcb1a, Gucy2d, Mid1, Bbs2, Cdk5rap2, Zic5, Marcks, Dlg3, Rbfox3, Trim67, Ncoa6, Sptbn4, Foxc1, Plaur, Trim9, Eif4ebp2, Chtop, Epm2a, Slc9a6, Pex13,
Vps13a, Zdhhc17, Ncaph2, Pde11a, Maz, Vax1, Tet1, Rtp1, Fgf8, Lmo4, Atp7b, Tert, Ssr2, Myh10, Bex3, Myo9a, Sh2d3c, Ywhaz, Dnajc30, Bag6, Mdk, Pomgnt2, Nfix, Pacsin1, Tmem138,
Akt3, Setd5, Ube3a, Trip6, Cux2, Lrrk2, Pitx3, Apc2, Lig4, Mrpl3, Map3k12, Dhcr7, Thoc2, Tbx6, Adcy1, Sox2, Sp4, Ncor2, Slc6a4, Agtr2, Scn1a, Galc, Phf21b, Ppt2, Chd7,
Atp7a, Bmi1, Disc1, Ptbp2, Fubp1, Tafa5, Pard3, Sox3, Bid, Arl6, Gdf7, Cst3, Cntn6, Otx2, Gm2a, Chrna7, Aga, Or55b10, Spg11, Ap3m2, Gatad2b, Olig1, Prnp, Tctn1, Pex7,
Synpo, B9d1, Sema7a, Otx1, Slx4, Or51e2, Msi1, Emx2, Tdg, Arid1b, Atxn2l, Gfap, Ube3b, Abl2, Slc25a12, Spn, Dync2i2, Ppm1l, Map1b, Pah, Tdo2, Nhlrc1, Inpp4a, Bad, Arsg,
Cdh2, Dclk1, Ss18l1, Plxna3, Tafa2, Lrrc4b, Marchf7, Cdk5r1, Sp9, Csf1, Sh3pxd2a, Adcy3, Tubb2a, Pex2, Insyn1, Tlcd3b, Efhc1, Hdac2, Elp2, Gabra5, Taok2, Ctnnbip1, Sptb, Kdm4b, Pik3r2,
Plaa, Ranbp1, Or8a1b, Gmppa, Copb2, Cacng8

Exact source: MP:0000787
